Organism: Danio rerio
Source: ZFIN single-gene phenotypes, by affected structure or process
Aspect: zebrafish anatomy

Genes whose perturbation gives this phenotype (6):
- mafba (MAF bZIP transcription factor Ba): (neuron increased amount) mafba<nkgsaizgffm35aGt/nkgsaizgffm35aGt>; nkuasgfp1aTg; nns30Tg ZDB-PUB-201002-54; (neuron increased amount) mafba<b337/b337>; nkhspGFFDMC28CEt; nkuasgfp1aTg ZDB-PUB-201002-54
- prdm13 (PR domain containing 13): (neuron absent) prdm13<sa16464/sa16464> (AB) ZDB-PUB-220408-11
- aldh1a2 (aldehyde dehydrogenase 1 family, member A2): (neuron decreased amount) nkhspGFFDMC28CEt; nkuasgfp1aTg + MO2-aldh1a2 ZDB-PUB-201002-54; (decreased amount) nkhspGFFDMC28CEt; nkuasgfp1aTg + MO2-aldh1a2 ZDB-PUB-201002-54
- gsx2 (GS homeobox 2): (neuron absent) gsx2<nub32/nub32> ZDB-PUB-201002-54; (neuron decreased amount) gsx2<nub32/nub32>; nkmnGFF7Tg; nkuasgfp1aTg ZDB-PUB-201002-54; (neuron decreased amount) gsx2<nub32/nub32>; nkhspGFFDMC28CEt; nkuasgfp1aTg ZDB-PUB-201002-54
- hrh3 (histamine receptor H3): (calcium ion transport into cytosol increased occurrence) hrh3<uol1/uol1>; jf4Tg ZDB-PUB-200804-2
- ptf1a (pancreas associated transcription factor 1a): (neuron decreased amount) ptf1a<nub34/nub34> ZDB-PUB-201002-54; (neuron decreased amount) ptf1a<nub34/nub34>; nkmnGFF7Tg; nkuasgfp1aTg ZDB-PUB-201002-54; (neuron absent) ptf1a<nub34/nub34> ZDB-PUB-201002-54; 1 more

Phenotype: inferior olive
Hindbrain nucleus where climbing fibers originate. The neurons in the inferior olive are capable of prolonged oscillatory activity.  The inferior olive is called a precerebellar nucleus since virtually all of the efferent axons terminate in the cerebellum.
Identifier: ZFA:0000215
Parent terms: is a hindbrain nucleus; part of medulla oblongata
